# hsa-miR-2113

Organism: Homo sapiens
Source: DIANA-TarBase v9

Targets supported by HITS-CLIP (55):
ANK3, APP, ARHGAP42, ATP5PF, BCL6, BMPR2, BTBD8, CHCHD10, CKAP5, CYRIA, DDX6, DOCK7, DPYSL4, DST, EGFR, ENSG00000272772, FGD4, FUBP1, GRID2, HAUS4, HCFC2, HIF1A, INA, IST1, KAT6B,
KDM6A, KIAA0232, KIZ, LRRFIP2, MACF1, MEX3A, MTMR4, NPTN, OLFM1, PDE1A, PELI1, PITPNB, POGZ, POLR3A, RAP2A, RBM10, RNF2, RPS24, SEC11C, SFPQ, SHPRH, SKP1, SSH2, SSX2IP, TAX1BP1,
TMEM167B, TUBA1B, ZFHX4, ZNF292, ZNF644
